Organism: Aspergillus nidulans FGSC A4
Source: Gene Ontology annotations
Aspect: biological process
Evidence codes: IBA biological aspect of ancestor; IEA electronic annotation

Genes annotated directly (2):
- skpA (SCF ubiquitin ligase subunit skpA): involved in, IEA
- mus81: involved in, IBA; IEA

Genes annotated directly: involved in, IBA (7):
ANIA_04752, ANIA_05406, ANIA_05514, ANIA_08713, ANIA_06878, ANIA_00957, ANIA_00598

GO term: resolution of meiotic recombination intermediates
The cleavage and rejoining of intermediates, such as Holliday junctions, formed during meiotic recombination to produce two intact molecules in which genetic material has been exchanged.
Identifier: GO:0000712
Parent terms: is a meiosis I cell cycle process; part of reciprocal meiotic recombination
